Ralstonia pseudosolanacearum GMI1000: curated Gene Ontology annotations
Source: UniProt-GOA
Evidence codes: EXP inferred from experiment; IDA direct assay; IEP expression pattern; IMP mutant phenotype; IPI physical interaction; ISS sequence or structural similarity

(2E,6E)-farnesyl diphosphate synthase activity (molecular function, GO:0004337)
- ispA (Probable geranyltranstransferase (Farnesyl-diphosphate synthase) protein): enables, IDA PMID:23493556

23S rRNA pseudouridine(1911/1915/1917) synthase activity (molecular function, GO:0160140)
- rluD (Ribosomal large subunit pseudouridine synthase D): enables, ISS

DNA-binding transcription activator activity (molecular function, GO:0001216)
- phcA (HTH-type transcriptional regulator PhcA): enables, IMP PMID:9573161

L-aspartate oxidase activity (molecular function, GO:0008734)
- nadB1 (L-aspartate oxidase 1): enables, ISS
- nadB2 (L-aspartate oxidase 2): enables, ISS

L-tryptophan 2,3-dioxygenase activity (molecular function, GO:0004833)
- kynA2 (Tryptophan 2,3-dioxygenase 2): enables, ISS

NAD binding (molecular function, GO:0051287)
- gapA (Glyceraldehyde-3-phosphate dehydrogenase): enables, ISS

arylformamidase activity (molecular function, GO:0004061)
- kynB (Kynurenine formamidase): enables, ISS PMID:14592712

beta-ketoacyl-acyl-carrier-protein synthase III activity (molecular function, GO:0033818)
- fabH (Beta-ketoacyl-[acyl-carrier-protein] synthase III): enables, IMP PMID:26305336
- RSp0194 (3-oxoacyl-[acyl-carrier-protein]): enables, IMP PMID:26305336

glyceraldehyde-3-phosphate dehydrogenase (NAD+) (phosphorylating) activity (molecular function, GO:0004365)
- gapA: enables, ISS

glycerol kinase activity (molecular function, GO:0004370)
- glpK (Glycerol kinase): enables, ISS

heme binding (molecular function, GO:0020037)
- kynA2: enables, ISS

phenylalanine 2-monooxygenase activity (molecular function, GO:0050172)
- RSc3151 (Tryptophan 2-monooxygenase oxidoreductase protein): enables, IDA PMID:19304791

protein binding (molecular function, GO:0005515)
- ripG (Type III effector protein gala6): enables, IPI with UniProtKB:Q9FHW7 PMID:16983093
- popP2 (Type III effector protein popp2): enables, IPI with UniProtKB:P0DKH5 PMID:24744375

protein homodimerization activity (molecular function, GO:0042803)
- hemF (Oxygen-dependent coproporphyrinogen-III oxidase): enables, ISS

transaldolase activity (molecular function, GO:0004801)
- tal (Transaldolase): enables, ISS

transcription cis-regulatory region binding (molecular function, GO:0000976)
- phcA: enables, IMP PMID:9573161

cytoplasm (cellular component, GO:0005737)
- rluD: located in, ISS
- sdhE (FAD assembly factor SdhE): located in, ISS
- nadB1: located in, ISS
- nadB2: located in, ISS

extracellular region (cellular component, GO:0005576)
- brg11 (TAL effector protein Brg11): located in, ISS
- popA (Protein PopA1): located in, IDA PMID:8313899; located in, EXP PMID:10430949

host cell nucleus (cellular component, GO:0042025)
- brg11: located in, EXP PMID:23692030; located in, EXP PMID:23300258

protein-DNA complex (cellular component, GO:0032993)
- phcA: part of, IMP PMID:9573161

UDP-D-xylose biosynthetic process (biological process, GO:0033320)
- pmrIb (NAD-dependent epimerase/dehydratase domain-containing protein): involved in, IDA PMID:20118241

butyryl-CoA biosynthetic process (biological process, GO:0044578)
- fabH: involved in, IMP PMID:26305336

glycerol metabolic process (biological process, GO:0006071)
- glpK: involved in, ISS

positive regulation of DNA-templated transcription (biological process, GO:0045893)
- hrpB (Regulatory protein HrpB): involved in, EXP PMID:15225308; involved in, IEP PMID:19406897

symbiont-mediated perturbation of host programmed cell death (biological process, GO:0052040)
- popA: involved in, IDA PMID:8313899

trans, trans-farnesyl diphosphate biosynthetic process (biological process, GO:0045337)
- ispA: involved in, IDA PMID:23493556
